Organism: Homo sapiens
Source: ChEA3 tissue library, skin
Content: genes co-expressed with the factor in samples of this tissue

Co-expressed genes (300):
MICALL1, CRB3, KRT17, UBAP1, VPS37B, CEP170B, CBLC, SPINT1, EFNB1, LAD1, TMBIM1, SACK1H, KCTD11, PPP1R15A, GNA15, ITPKC, NHSL3, TBC1D2, ADAM15, PRSS8, ARHGEF18, SH3BP1, ZNF598, EPS8L2, S100A14,
SFN, GJB3, DVL1, TMEM54, SEMA3F, MINK1, MARK2, PWWP2B, ILRUN, PLCH2, ST14, SLC20A2, SMURF1, CAPN1, KHNYN, PITPNM3, SDCBP2, MKNK2, BAIAP2L1, TMEM63B, PRRG2, CDC34, PI4K2A, SCX, KRT17P1,
ZNF185, ITGA3, CNOT12, GIPC1, LIMK2, GRB7, CLSTN1, PLEKHM1, CDH3, MROH6, DENND1C, CLTB, MISP, ESRP2, EVPLL, ADGRG1, LMTK3, CNKSR1, TJP2, SLC9A1, JUP, STXBP2, EPHA2, C22orf23, MID1IP1,
FBRS, MDFI, MAP7D1, DUSP7, ARRDC1, DAPP1, SLC3A2, MAFG, SOWAHC, TMEM61, CRYBG2, S100A16, TNFRSF12A, AJUBA, ITGB4, SSH3, CBX4, SERINC2, ELMO3, BAIAP2, CCK, H1-0, DNAJB2, KRT6A, PKP3,
C1orf116, BCR, AREG, SPINT2, SOX15, TMEM102, MST1R, DOCK6, FGF11, VPS37C, TRIB3, CES2, PPP1R13L, SH2D5, TMEM45B, OGDH, C7orf57, KLK4, LRRC8A, BNC1, KCTD5, ARHGEF5, SCRIB, KRT17P6, ITPR3,
PACSIN3, LAMB3, RP11-2C24.9, FLII, LLGL2, DOK7, DDIT4, DNAJC5, SLC7A5, COL17A1, ALS2CL, RNF39, CARD10, FUT3, ANXA3, TOLLIP, KLHL21, CPTP, NFE2L1, SDC1, CDCP1, H1-10, RPS6KA1, ZNF385A, OVOL1,
FLNB, BCL2L1, ERF, GMEB2, KDM5C, SESN2, TICAM1, INAVA, MARK4, RHOD, B4GALNT3, LCE3E, DHDH, EPS8L1, PPARD, MICAL2, PLEKHG3, IER3, JOSD1, GTPBP2, KLF16, NCK2, DDR1, IRF6, NECTIN1,
TRIM25, KRT23, AXIN1, ADAM8, TENT5B, NLRP10, ARHGAP27, FURIN, COL7A1, NOTCH1, PROSER2, MROH1, DUSP8, FOXK2, REEP4, DNAJB1, SREBF2, SLC38A5, TGM1, FBXO2, KRT5, UPP1, AP000322.53, CH507-396I9.3, OXSR1,
KLF13, SBF1, LSR, SACK1G, ARHGEF34P, COL4A6, AVPI1, EPHB3, ATG2A, ARHGEF16, NAPRT, PPP2R5B, AGRN, TRIP10, IRX4, VEGFA, CELSR1, RP11-434D2.11, ACP7, ZDHHC5, TMEM40, GRK2, HSPB1, C15orf62, PLXNA2,
VAV2, PTPRF, AC093162.5, SEMA4B, NHERF1, HSF1, DEDD2, IL4R, LURAP1L, ADGRF4, GREP1, RNASE7, FSTL3, OPLAH, SLC16A13, KCNK1, PRSS22, RNF225, MFN2, TNIP1, ADIPOR1, RTKN, HCG4, MYC, ATP2C2,
TMEM79, ARTN, AGAP3, GSK3A, FCHSD1, RNF223, LEMD2, JAG2, KLK9, ATXN7L3, PPDPF, KIF1C, ZNF282, KLC3, TPD52L2, EPHB4, CCDC9, JUNB, HOMER3, MAP3K9, SLC27A4, ALDH4A1, ENTPD2, NDE1, MAPK13,
IER5, GET4, IL1A, UBALD1, SYCN, CRTC2, XDH, SLC66A2, ATXN2L, GALNT3, CDS1, WASF2, ZNF710, HES2, TGFA, DTX2, ZDHHC18, ATP13A2, CLDN17, REXO1, PCK2, ITPRIP, RAD23A, B3GNT3, KLC2

Transcription factor: MBD1 (methyl-CpG binding domain protein 1)
